# RP1-211D12.3

Organism: Homo sapiens
Source: miEAA, NPInter mature

microRNAs (9):
hsa-miR-106a-3p, hsa-miR-1304-3p, hsa-miR-130a-3p, hsa-miR-130b-3p, hsa-miR-199b-5p, hsa-miR-3662, hsa-miR-4490, hsa-miR-4786-3p, hsa-miR-6128
